GO term: HSP90-CDC37 chaperone complex
Species: Gallus gallus
Database: Gene Ontology annotations
Description: A protein kinase chaperone complex required for the proper folding, maturation and stabilization of target proteins (mostly signaling protein kinases, some steroid hormone receptors), usually during or immediately after completion of translation. The highly conserved, phosphorylated CDC37-Ser13 (vertebrates) or cdc37-Ser14 (yeast) is essential for complex assembly and target protein binding. CDC37-Ser13 (Ser14) is phosphorylated by Casein kinase II (CK2), which in turn is a target of CDC37 creating a positive feedback loop. Complex binding also prevents rapid ubiquitin-dependent proteosomal degradation of target proteins.
Identifier: GO:1990565
Parent terms: is a protein folding chaperone complex; part of cytoplasm
Aspect: cellular component
Evidence codes: IBA biological aspect of ancestor; IEA electronic annotation

Genes annotated directly (2):
- HSP90AB1 (heat shock protein 90 alpha family class B member 1): part of, IEA
- CDC37 (cell division cycle 37): part of, IBA
